Organism: Mus musculus
Source: Gene Ontology annotations
Aspect: biological process
Further genes annotated only to more specific terms: 1454
Evidence codes: IEA electronic annotation

Genes annotated directly (1):
- Naf1: involved in, IEA

GO term: ribonucleoprotein complex biogenesis
A cellular process that results in the biosynthesis of constituent macromolecules, assembly, and arrangement of constituent parts of a complex containing RNA and proteins. Includes the biosynthesis of the constituent RNA and protein molecules, and those macromolecular modifications that are involved in synthesis or assembly of the ribonucleoprotein complex.
Identifier: GO:0022613
Synonyms: ribonucleoprotein complex biogenesis and assembly; RNA-protein complex biogenesis
Parent terms: is a cellular component biogenesis
Child terms with annotated genes: protein-RNA complex assembly (1229); ribosome biogenesis (293); ribosomal large subunit biogenesis (80); ribosomal small subunit biogenesis (115)
